Organism: Mus musculus
Source: MSigDB 2026.2.Mm, Mammalian Phenotype Ontology

Members (7):
- Magi2 (membrane associated guanylate kinase, WW and PDZ domain containing 2)
- Mafb (MAF bZIP transcription factor B)
- Podxl (podocalyxin-like)
- Myh11 (myosin, heavy polypeptide 11, smooth muscle)
- Aga (aspartylglucosaminidase)
- Ilk (integrin linked kinase)
- Nmnat2 (nicotinamide nucleotide adenylyltransferase 2)

Set: MP_ANURIA
inability to form or excrete urine
Exact source: MP:0003624
